# autosomal recessive nonsyndromic deafness 8

Organism: Homo sapiens
Source: Alliance of Genome Resources disease annotations
Evidence codes: IAGP association of genotype and phenotype

An autosomal recessive nonsyndromic deafness that has material basis in mutation in the TMPRSS3 gene on chromosome 21q22.

Associated genes (1):
- TMPRSS3 (transmembrane serine protease 3): implicated, IAGP

Identifier: DOID:0110527
Synonyms: autosomal recessive deafness 8; AUTOSOMAL RECESSIVE NONSYNDROMIC HEARING LOSS 8; Deafness, Autosomal Recessive 10; Deafness, Autosomal Recessive 8/10; DEAFNESS, CHILDHOOD-ONSET NEUROSENSORY, AUTOSOMAL RECESSIVE 8; DFNB10
Parent terms: is a autosomal recessive nonsyndromic deafness
